NAD+-protein-tyrosine ADP-ribosyltransferase activity
Sus scrofa, Gene Ontology annotations

Catalysis of the reaction: L-tyrosyl-[protein] + NAD+ = H+ + nicotinamide + O-(ADP-D-ribosyl)-L-tyrosyl-[protein].

Identifier: GO:0140808
Parent terms: is a NAD+-protein mono-ADP-ribosyltransferase activity
Aspect: molecular function
Evidence codes: IEA electronic annotation

Genes annotated directly (1):
- PARP1 (poly(ADP-ribose) polymerase 1): enables, IEA
